Organism: Homo sapiens
Source: Harmonizome dataset PFOCR Pathway Figure Associations 2023
Set type: pathway

Genes (11):
ABCC1 EGFR ABCB1 PTEN RALBP1 ABCG2 GRB2 ABCC10 GPI MET RALGDS

Gene list: PMC2670612__F2
Tumor resistance to EGFR-targeted therapies (Pathway Figure Optical Character Recognition, )
Study: PMC2670612
Link: https://pfocr.wikipathways.org/figures/PMC2670612__F2.html
